# regulation of meiotic cell cycle process involved in oocyte maturation (GO:1903538)

Organism: Caenorhabditis elegans
Source: WormEnrichr library Coexpression Predicted GO Biological Process 2018
Set type: genes predicted for the term from their co-expression with genes already linked to it

Genes (200):
spn-4, tdpt-1, sqv-7, mogs-1, patr-1, kars-1, apx-1, vacl-14, srgp-1, rcor-1, elli-1, app-1, ufd-3, dhhc-6, hop-1, rde-3, aka-1, rml-1, rpn-1, pyk-1, pgm-3, ifet-1, ced-3, usip-1, dagl-2,
wago-4, sqv-5, K12D12.5, vps-26, hsr-9, mrp-4, ooc-3, ptr-2, ZK524.4, cec-10, mex-5, C36A4.4, T09F3.2, mel-26, tbc-2, npp-14, pak-2, sun-1, rbg-3, gfat-2, daz-1, mut-7, vps-39, puf-8, mes-1,
him-3, F52B5.2, meg-1, puf-3, adm-4, glp-1, szy-4, rpt-5, mex-6, ehbp-1, cup-5, pgap-1, zipt-2.4, crml-1, act-2, ptp-2, ZK973.1, vps-35, snpc-1.2, dvc-1, edc-3, vha-7, hpr-17, abi-1, plk-2,
zipt-11, pup-2, C47E12.2, gpd-1, ima-1, pigv-1, C17G10.1, pash-1, ari-1.4, sel-11, rpt-3, rpt-2, inx-22, F13H10.3, nra-2, oma-2, mrp-7, cdc-7, puf-5, sel-10, F44E7.4, mex-1, rpt-1, C04B4.2, cpg-1,
gon-14, cdc-48.2, dab-1, rnp-8, chin-1, mre-11, cdc-25.1, bath-42, spr-2, swah-1, czw-1, uba-1, drp-1, usp-46, aos-1, cgh-1, tbp-1, sqv-1, nos-1, zwl-1, T05H10.1, mom-2, gla-3, tdc-1, daf-18,
C01F1.6, cgt-3, cpg-2, natc-1, mans-4, npp-22, rpn-8, hxk-1, npp-9, srdf-3, puf-6, plin-1, ntl-2.2, inx-14, pold-1, acly-2, fem-2, gna-2, hrpk-1, num-1, gly-20, wdr-20, orc-1, T12C9.7, sup-17,
fsn-1, cyb-2.1, nasp-2, cyb-2.2, cogc-5, ikke-1, mig-5, ima-2, eif-2A, atx-3, ran-3, letm-1, C55B6.1, sip-1, pie-1, usp28, F25G6.9, samp-1, acl-3, rpn-2, zipt-7.1, erl-1, marc-3, rpn-5, gen-1,
gld-4, hrde-1, rpn-9, cpna-3, pos-1, cpb-3, cdc-48.1, mei-2, gld-3, meg-2, pzf-1, zif-1, plk-1, gld-1, rme-2, zyg-11, ZK858.6, gpd-4, meg-4, erfa-3, meg-3, air-1, hrdl-1, nish-1, xpo-3
